Organism: Macaca mulatta
Source: Gene Ontology annotations
Aspect: biological process
Evidence codes: IEA electronic annotation

Genes annotated directly: involved in, IEA (10):
- A0A1I7Q488
- APPL1 (adaptor protein, phosphotyrosine interacting with PH domain and leucine zipper 1)
- ASIP (agouti signaling protein)
- ATP7A (ATPase copper transporting alpha)
- CDH3 (cadherin 3)
- GIPC1 (GIPC PDZ domain containing family member 1)
- OPN3 (opsin 3)
- PMEL (premelanosome protein)
- TYRP1 (tyrosinase related protein 1)
- ZEB2 (zinc finger E-box binding homeobox 2)

GO term: positive regulation of melanin biosynthetic process
Any process that activates or increases the rate or extent of the chemical reactions and pathways resulting in the formation of melanin.
Identifier: GO:0048023
Synonyms: positive regulation of melanin anabolism; positive regulation of melanin biosynthesis; positive regulation of melanin formation; positive regulation of melanin synthesis; up regulation of melanin biosynthetic process; up-regulation of melanin biosynthetic process
Parent terms: is a regulation of melanin biosynthetic process; is a positive regulation of secondary metabolite biosynthetic process
Regulates: positively regulates melanin biosynthetic process
